# ELF1 (E74 like ETS transcription factor 1) (part 6 of 9)

Organism: Homo sapiens
Source: GTRD 20.06
Method: at least one ChIP-seq meta-cluster of the factor in the promoter, -1000 to +100 bp from the transcription start site

Bound genes, continued:
JMJD6, JMJD7, JMJD7-PLA2G4B, JMJD8, JMY, JOSD1, JOSD2, JPH1, JPH2, JPH3, JPH4, JPT1, JPT2, JPX, JRK, JRKL, JSRP1, JTB, JTB-DT, JUN, JUNB, JUND, JUP, KALRN, KANK1,
KANK1-AS1, KANK2, KANK3, KANK4, KANSL1, KANSL1-AS1, KANSL1L, KANSL2, KANSL3, KANTR, KARS1, KARS1P2, KASH5, KAT14, KAT2A, KAT2B, KAT5, KAT6A, KAT6B, KAT7, KAT8, KATNA1, KATNAL1, KATNAL2, KATNB1,
KATNBL1, KATNIP, KAZALD1, KAZALD1-DT, KAZN, KBTBD11, KBTBD11-AS1, KBTBD11-OT1, KBTBD12, KBTBD2, KBTBD3, KBTBD4, KBTBD6, KBTBD6-DT, KBTBD7, KBTBD8, KC877392.1, KCMF1, KCNA2, KCNA3, KCNA6-AS1, KCNAB1, KCNAB2, KCNAB3, KCNB1,
KCNB2, KCNC1, KCNC2, KCNC3, KCNC4, KCNC4-DT, KCND1, KCND2, KCND3, KCNE3, KCNF1, KCNG3, KCNH1, KCNH2, KCNH3, KCNH4, KCNH5, KCNH6, KCNH8, KCNIP1, KCNIP1-AS1, KCNIP1-OT1, KCNIP2, KCNIP2-AS1, KCNIP3,
KCNIP4, KCNJ1, KCNJ10, KCNJ11, KCNJ12, KCNJ15, KCNJ2, KCNJ2-AS1, KCNJ4, KCNJ5, KCNJ5-AS1, KCNJ6, KCNK1, KCNK10, KCNK12, KCNK13, KCNK15, KCNK3, KCNK4, KCNK4-CATSPERZ, KCNK5, KCNK6, KCNK7, KCNK9, KCNMA1,
KCNMA1-AS2, KCNMB4, KCNN1, KCNN2, KCNN3, KCNN4, KCNQ1, KCNQ1DN, KCNQ1OT1, KCNQ2, KCNQ3, KCNQ4, KCNQ5, KCNS1, KCNS2, KCNS3, KCNT1, KCP, KCTD1, KCTD10, KCTD11, KCTD12, KCTD13, KCTD14, KCTD15,
KCTD16, KCTD17, KCTD18, KCTD19, KCTD2, KCTD20, KCTD21, KCTD21-AS1, KCTD3, KCTD4, KCTD5, KCTD6, KCTD7, KCTD8, KCTD9, KDELR1, KDELR2, KDELR3, KDF1, KDM1A, KDM1B, KDM2A, KDM2B, KDM3A, KDM3B,
KDM4A, KDM4B, KDM4C, KDM4D, KDM5A, KDM5B, KDM5C, KDM5D, KDM6A, KDM6B, KDM7A, KDM7A-DT, KDM8, KDSR, KDSR-DT, KEAP1, KEL, KF456478.1, KGD4, KHDC1, KHDC1-AS1, KHDC4, KHDRBS1, KHDRBS2, KHDRBS3,
KHK, KHNYN, KHSRP, KIAA0040, KIAA0232, KIAA0319, KIAA0319L, KIAA0513, KIAA0586, KIAA0753, KIAA0825, KIAA0930, KIAA1143, KIAA1191, KIAA1191P2, KIAA1217, KIAA1328, KIAA1328P1, KIAA1549, KIAA1586, KIAA1614, KIAA1671, KIAA1671-AS1, KIAA1755, KIAA1958,
KIAA2012, KIAA2013, KICS2, KIDINS220, KIF11, KIF12, KIF13A, KIF13B, KIF14, KIF15, KIF16B, KIF17, KIF18A, KIF18B, KIF19, KIF1A, KIF1B, KIF1C, KIF20A, KIF20B, KIF21A, KIF21B, KIF22, KIF23, KIF23-AS1,
KIF25, KIF26A, KIF26B, KIF27, KIF2A, KIF2C, KIF3A, KIF3B, KIF3C, KIF4A, KIF5A, KIF5B, KIF5C, KIF6, KIF7, KIF9, KIFAP3, KIFBP, KIFC1, KIFC2, KIFC3, KILH, KIN, KIRREL1, KIRREL2,
KIRREL3, KIRREL3-AS2, KIRREL3-AS3, KISS1, KISS1R, KIT, KITLG, KIZ, KLC1, KLC2, KLC3, KLC4, KLF10, KLF11, KLF13, KLF14, KLF15, KLF16, KLF17P2, KLF2, KLF2-DT, KLF3, KLF4, KLF5, KLF6,
KLF7, KLHDC1, KLHDC10, KLHDC2, KLHDC3, KLHDC4, KLHDC7A, KLHDC7B, KLHDC7B-DT, KLHDC8A, KLHDC8B, KLHDC9, KLHL10, KLHL11, KLHL12, KLHL13, KLHL14, KLHL17, KLHL18, KLHL2, KLHL20, KLHL21, KLHL22, KLHL24, KLHL25,
KLHL26, KLHL27, KLHL28, KLHL29, KLHL3, KLHL32, KLHL35, KLHL36, KLHL38, KLHL4, KLHL42, KLHL5, KLHL6, KLHL6-AS1, KLHL7, KLHL8, KLHL9, KLK1, KLK10, KLK12, KLK13, KLK15, KLK2, KLK4, KLK8,
KLKP1, KLLN, KLRF1, KLRG1, KLRG2, KLRK1, KMO, KMT2A, KMT2B, KMT2C, KMT2D, KMT2E, KMT5A, KMT5B, KMT5C, KNDC1, KNG1, KNL1, KNOP1, KNSTRN, KNTC1, KPNA1, KPNA2, KPNA2P1, KPNA3,
KPNA4, KPNA5, KPNA6, KPNB1, KPNB1-DT, KPTN, KRABD1, KRABD2, KRABD3, KRABD4, KRABD5, KRAS, KRCC1, KREMEN1, KREMEN2, KRI1, KRIT1, KRR1, KRT10, KRT10-AS1, KRT13, KRT14, KRT15, KRT16, KRT18,
KRT19, KRT19P2, KRT2, KRT27, KRT36, KRT40, KRT42P, KRT5, KRT7, KRT7-AS, KRT73-AS1, KRT8, KRT80, KRT8P10, KRT8P12, KRTAP1-3, KRTAP10-1, KRTAP10-2, KRTAP13-2, KRTAP2-4, KRTAP2-5P, KRTAP5-14P, KRTAP5-4, KRTAP5-5, KRTAP5-AS1,
KRTCAP2, KRTCAP3, KRTDAP, KSR1, KSR2, KTI12, KTN1, KTN1-AS1, KXD1, KY, KYAT1, KYAT3, KYNU, L1TD1, L29074.1, L2HGDH, L3HYPDH, L3MBTL1, L3MBTL2, L3MBTL3, L3MBTL4, LACC1, LACRT, LACTB, LACTB2,
LACTB2-AS1, LAD1, LAG3, LAGE3, LAIR1, LAMA1, LAMA2, LAMA3, LAMA4, LAMA5, LAMA5-AS1, LAMB1, LAMB2, LAMC1, LAMC2, LAMC3, LAMP1, LAMP2, LAMP3, LAMP5-AS1, LAMTOR1, LAMTOR2, LAMTOR3, LAMTOR4, LAMTOR5,
LAMTOR5-AS1, LANCL1, LANCL2, LAP3, LAPTM4A, LAPTM4B, LAPTM5, LARGE1, LARGE1-AS1, LARGE2, LARP1, LARP1B, LARP1BP2, LARP4, LARP4B, LARP4B-DT, LARP6, LARP7, LARP7P4, LARS1, LARS2, LAS1L, LASP1, LAT, LAT2,
LATS1, LATS2, LAX1, LAYN, LBH, LBHD1, LBHD2, LBR, LBX1, LBX2, LBX2-AS1, LCA5, LCA5L, LCAT, LCDR, LCE1C, LCE3E, LCE6A, LCIIAR, LCK, LCLAT1, LCMT1, LCMT1-AS1, LCMT1-AS2, LCMT2,
LCN15, LCN2, LCN8, LCN9, LCNL1, LCOR, LCORL, LCP1, LCP2, LCT, LCT-AS1, LDAF1, LDAH, LDB1, LDC1P, LDHA, LDHAL6A, LDHB, LDHBP1, LDHC, LDHD, LDLR, LDLRAD2, LDLRAD3, LDLRAD4,
LDLRAP1, LEAP2, LEF1, LEF1-AS1, LEFTY1, LEFTY2, LEKR1, LEMD1, LEMD2, LEMD3, LENG1, LENG8, LENG8-AS1, LENG9, LEO1, LEP, LEPR, LEPROT, LEPROTL1, LERFS, LETM1, LETM2, LETMD1, LETR1, LFNG,
LGALS1, LGALS12, LGALS2, LGALS3, LGALS3BP, LGALS4, LGALS8, LGALS8-AS1, LGALS9, LGALSL, LGI3, LGI4, LGMN, LGR4, LGR4-AS1, LGR5, LGR6, LHB, LHCGR, LHFPL1, LHFPL2, LHFPL3, LHFPL4, LHFPL5, LHFPL6,
LHPP, LHX1, LHX1-DT, LHX2, LHX3, LHX4, LHX6, LHX9, LIAS, LIAT1, LIF, LIFR, LIFR-AS1, LIG1, LIG3, LIG4, LILRA1, LILRA2, LILRA4, LILRB1, LILRB3, LILRB4, LILRP2, LIMA1, LIMCH1,
LIMD1, LIMD2, LIME1, LIMK1, LIMK2, LIMS1, LIMS1-AS1, LIMS2, LIN28B, LIN28B-AS1, LIN37, LIN52, LIN54, LIN7A, LIN7B, LIN7C, LIN9, LINC-PINT, LINC00051, LINC00112, LINC00114, LINC00158, LINC00160, LINC00173, LINC00200,
LINC00216, LINC00229, LINC00237, LINC00240, LINC00243, LINC00261, LINC00278, LINC00303, LINC00316, LINC00323, LINC00326, LINC00327, LINC00334, LINC00336, LINC00339, LINC00351, LINC00355, LINC00365, LINC00379, LINC00426, LINC00460, LINC00466, LINC00467, LINC00471, LINC00472,
LINC00473, LINC00477, LINC00479, LINC00486, LINC00487, LINC00494, LINC00501, LINC00506, LINC00513, LINC00517, LINC00523, LINC00528, LINC00536, LINC00539, LINC00540, LINC00543, LINC00554, LINC00570, LINC00574, LINC00587, LINC00589, LINC00592, LINC00601, LINC00605, LINC00612,
LINC00619, LINC00620, LINC00629, LINC00635, LINC00642, LINC00648, LINC00652, LINC00654, LINC00656, LINC00662, LINC00665, LINC00667, LINC00668, LINC00676, LINC00680, LINC00682, LINC00689, LINC00690, LINC00837, LINC00838, LINC00847, LINC00853, LINC00856, LINC00857, LINC00862,
LINC00863, LINC00868, LINC00869, LINC00870, LINC00877, LINC00879, LINC00881, LINC00886, LINC00892, LINC00896, LINC00898, LINC00908, LINC00910, LINC00921, LINC00926, LINC00933, LINC00937, LINC00939, LINC00941, LINC00943, LINC00957, LINC00958, LINC00964, LINC00968, LINC00996,
LINC01003, LINC01010, LINC01011, LINC01012, LINC01013, LINC01014, LINC01018, LINC01036, LINC01038, LINC01056, LINC01070, LINC01074, LINC01089, LINC01097, LINC01098, LINC01115, LINC01116, LINC01117, LINC01121, LINC01124, LINC01126, LINC01128, LINC01132, LINC01133, LINC01134,
LINC01139, LINC01140, LINC01143, LINC01144, LINC01145, LINC01148, LINC01152, LINC01159, LINC01162, LINC01168, LINC01169, LINC01191, LINC01194, LINC01206, LINC01209, LINC01210, LINC01215, LINC01216, LINC01217, LINC01224, LINC01231, LINC01234, LINC01247, LINC01251, LINC01252,
LINC01254, LINC01258, LINC01260, LINC01266, LINC01270, LINC01275, LINC01276, LINC01278, LINC01280, LINC01285, LINC01287, LINC01291, LINC01298, LINC01300, LINC01305, LINC01315, LINC01322, LINC01336, LINC01342, LINC01347, LINC01348, LINC01350, LINC01353, LINC01359, LINC01366,
LINC01376, LINC01381, LINC01395, LINC01398, LINC01399, LINC01409, LINC01410, LINC01411, LINC01426, LINC01431, LINC01433, LINC01435, LINC01436, LINC01448, LINC01451, LINC01460, LINC01465, LINC01467, LINC01484, LINC01485, LINC01486, LINC01494, LINC01502, LINC01503, LINC01504,
LINC01506, LINC01511, LINC01524, LINC01531, LINC01535, LINC01547, LINC01550, LINC01551, LINC01554, LINC01555, LINC01558, LINC01559, LINC01562, LINC01565, LINC01569, LINC01572, LINC01585, LINC01586, LINC01589, LINC01600, LINC01602, LINC01606, LINC01607, LINC01609, LINC01613,
LINC01619, LINC01623, LINC01625, LINC01629, LINC01635, LINC01637, LINC01638, LINC01664, LINC01671, LINC01676, LINC01679, LINC01686, LINC01692, LINC01694, LINC01703, LINC01708, LINC01730, LINC01732, LINC01750, LINC01756, LINC01767, LINC01770, LINC01775, LINC01776, LINC01778,
LINC01779, LINC01802, LINC01806, LINC01816, LINC01820, LINC01825, LINC01829, LINC01833, LINC01843, LINC01844, LINC01847, LINC01852, LINC01864, LINC01871, LINC01888, LINC01890, LINC01909, LINC01910, LINC01913, LINC01925, LINC01931, LINC01951, LINC01954, LINC01960, LINC01962,
LINC01968, LINC01970, LINC01972, LINC01978, LINC01989, LINC01998, LINC02008, LINC02011, LINC02014, LINC02018, LINC02026, LINC02028, LINC02029, LINC02043, LINC02052, LINC02055, LINC02074, LINC02090, LINC02093, LINC02098, LINC02102, LINC02125, LINC02130, LINC02139, LINC02140,
LINC02166, LINC02168, LINC02169, LINC02174, LINC02175, LINC02179, LINC02193, LINC02194, LINC02202, LINC02210, LINC02210-CRHR1, LINC02212, LINC02218, LINC02223, LINC02226, LINC02245, LINC02259, LINC02261, LINC02266, LINC02268, LINC02273, LINC02280, LINC02281, LINC02282, LINC02285,
LINC02288, LINC02321, LINC02323, LINC02324, LINC02325, LINC02328, LINC02352, LINC02356, LINC02361, LINC02363, LINC02366, LINC02367, LINC02371, LINC02372, LINC02377, LINC02380, LINC02386, LINC02387, LINC02391, LINC02392, LINC02408, LINC02418, LINC02421, LINC02423, LINC02434,
LINC02440, LINC02453, LINC02458, LINC02476, LINC02482, LINC02504, LINC02518, LINC02525, LINC02527, LINC02535, LINC02541, LINC02550, LINC02552, LINC02560, LINC02569, LINC02571, LINC02572, LINC02577, LINC02583, LINC02593, LINC02608, LINC02609, LINC02610, LINC02611, LINC02613,
LINC02614, LINC02615, LINC02620, LINC02621, LINC02623, LINC02642, LINC02643, LINC02658, LINC02691, LINC02709, LINC02722, LINC02723, LINC02724, LINC02728, LINC02731, LINC02733, LINC02739, LINC02747, LINC02755, LINC02757, LINC02762, LINC02763, LINC02764, LINC02774, LINC02777,
LINC02789, LINC02798, LINC02800, LINC02815, LINC02828, LINC02846, LINC02848, LINC02850, LINC02851, LINC02863, LINC02864, LINC02870, LINC02872, LINC02875, LINC02880, LINC02882, LINC02897, LINC02898, LINC02899, LINC02901, LINC02903, LINC02909, LINC02912, LINC02945, LINC02947,
LINC02950, LINC02953, LINC02961, LINC02963, LINC02971, LINC02980, LINC02981, LINC02982, LINC02983, LINC02984, LINC02985, LINC02987, LINC03008, LINC03009, LINC03011, LINC03013, LINC03014, LINC03015, LINC03016, LINC03019, LINC03021, LINC03022, LINC03034, LINC03040, LINC03048,
LINC03050, LINC03051, LINC03052, LINC03053, LINC03057, LINC03062, LINC03065, LINC03066, LINC03078, LINC03082, LINC03095, LINC03099, LINC03100, LINC03126, LINC03135, LINC03143, LINC03146, LINC03234, LINC03235, LINGO1, LINGO1-AS2, LINGO2, LINS1, LIPA, LIPC,
LIPE, LIPG, LIPH, LIPJ, LIPT1, LIPT2, LIPT2-AS1, LITAF, LITATS1, LIX1, LIX1L, LIX1L-AS1, LL0XNC01-250H12.3, LLGL1, LLGL2, LLPH, LLPH-DT, LMAN1, LMAN1L, LMAN2, LMAN2L, LMBR1, LMBR1L, LMBRD1, LMBRD2,
LMCD1, LMF1, LMF1-AS1, LMF2, LMLN, LMNA, LMNB1, LMNB1-DT, LMNB2, LMNTD1, LMNTD2, LMO2, LMO3, LMO4, LMO7, LMO7-AS1, LMTK1, LMTK2, LMTK3, LMX1A, LMX1B, LMX1B-DT, LNC-LBCS, LNC-RHL1, LNCATV,
LNCMB1, LNCMB2, LNCOC1, LNCOG, LNCTAM34A, LNP1, LNPEP, LNPK, LNX1, LNX1-AS2, LNX2, LOC100128059, LOC100128093, LOC100128362, LOC100128993, LOC100129422, LOC100130357, LOC100130587, LOC100130612, LOC100130731, LOC100130801, LOC100131041, LOC100131425, LOC100132078, LOC100132857,
LOC100133225, LOC100287148, LOC100287290, LOC100287355, LOC100287808, LOC100288123, LOC100288416, LOC100288637, LOC100288803, LOC100289230, LOC100419318, LOC100419668, LOC100419755, LOC100419928, LOC100420011, LOC100420066, LOC100420226, LOC100420325, LOC100420423, LOC100420514, LOC100420532, LOC100420658, LOC100420801, LOC100420802, LOC100421087,
LOC100421116, LOC100421122, LOC100421173, LOC100421257, LOC100421259, LOC100422398, LOC100422399, LOC100422418, LOC100422497, LOC100422633, LOC100505942, LOC100506235, LOC100507053, LOC100507250, LOC100507336, LOC100507562, LOC100533706, LOC100652758, LOC100996437, LOC100996660, LOC101926907, LOC101926948, LOC101927018, LOC101927253, LOC101927344,
LOC101927377, LOC101927495, LOC101927572, LOC101927588, LOC101927609, LOC101927661, LOC101927687, LOC101927702, LOC101927708, LOC101927822, LOC101927847, LOC101927896, LOC101927993, LOC101928053, LOC101928087, LOC101928107, LOC101928295, LOC101928450, LOC101928499, LOC101928525, LOC101928565, LOC101928596, LOC101928622, LOC101928782, LOC101928796,
LOC101928881, LOC101928893, LOC101928965, LOC101929073, LOC101929104, LOC101929268, LOC101929270, LOC101929297, LOC101929408, LOC101929494, LOC101929536, LOC101929566, LOC101929609, LOC101929657, LOC101929698, LOC101930028, LOC101930100, LOC102467226, LOC102546299, LOC102723305, LOC102723324, LOC102723413, LOC102723701, LOC102723831, LOC102723834,
LOC102724023, LOC102724087, LOC102724159, LOC102724323, LOC102724551, LOC102724877, LOC105274304, LOC105369147, LOC105369167, LOC105369187, LOC105369728, LOC105369885, LOC105369908, LOC105370047, LOC105370061, LOC105370103, LOC105370532, LOC105370645, LOC105370654, LOC105370764, LOC105370777, LOC105370792, LOC105370921, LOC105370947, LOC105370969,
LOC105371046, LOC105371062, LOC105371083, LOC105371240, LOC105371279, LOC105371296, LOC105371430, LOC105371734, LOC105371773, LOC105371789, LOC105371824, LOC105372143, LOC105372165, LOC105372253, LOC105372295, LOC105372430, LOC105372435, LOC105372480, LOC105372558, LOC105372705, LOC105372710, LOC105372969, LOC105372988, LOC105373418, LOC105373440,
LOC105373496, LOC105373888, LOC105373974, LOC105374042, LOC105374328, LOC105374655, LOC105374780, LOC105374796, LOC105374901, LOC105374971, LOC105375303, LOC105375523, LOC105375610, LOC105375614, LOC105375635, LOC105375743, LOC105375750, LOC105375781, LOC105375861, LOC105375875, LOC105375878, LOC105375903, LOC105375924, LOC105376060, LOC105376219,
LOC105376292, LOC105376805, LOC105376892, LOC105376944, LOC105377134, LOC105377155, LOC105377366, LOC105377797, LOC105378066, LOC105378242, LOC105378482, LOC105378933, LOC105379109, LOC105379301, LOC105379327, LOC107984098, LOC107984399, LOC107984643, LOC107984851, LOC107984948, LOC107985020, LOC107985532, LOC107985535, LOC107985688, LOC107986277,
LOC107986837, LOC107986951, LOC110467521, LOC112268032, LOC112268270, LOC115308161, LOC117779438, LOC122526780, LOC124900188, LOC124900192, LOC124900193, LOC124900217, LOC124900237, LOC124900246, LOC124900256, LOC124900270, LOC124900275, LOC124900305, LOC124900322, LOC124900329, LOC124900339, LOC124900367, LOC124900370, LOC124900372, LOC124900375,
LOC124900379, LOC124900393, LOC124900428, LOC124900430, LOC124900438, LOC124900440, LOC124900450, LOC124900457, LOC124900460, LOC124900461, LOC124900469, LOC124900476, LOC124900500, LOC124900533, LOC124900535, LOC124900558, LOC124900559, LOC124900637, LOC124900891, LOC124901122, LOC124901355, LOC124901405, LOC124901449, LOC124901506, LOC124901582,
LOC124901990, LOC124902100, LOC124902108, LOC124902280, LOC124902453, LOC124902534, LOC124902629, LOC124902723, LOC124902727, LOC124902752, LOC124902769, LOC124902860, LOC124902923, LOC124902940, LOC124903031, LOC124903255, LOC124903372, LOC124903398, LOC124903523, LOC124903574, LOC124903629, LOC124903639, LOC124903667, LOC124903670, LOC124903750,
LOC124903852, LOC124903931, LOC124903956, LOC124904039, LOC124904048, LOC124904154, LOC124904242, LOC124904332, LOC124904411, LOC124904478, LOC124904522, LOC124904535, LOC124904542, LOC124904546, LOC124904582, LOC124904613, LOC124904631, LOC124904634, LOC124904642, LOC124904686, LOC124904695, LOC124904701, LOC124904756, LOC124904769, LOC124904795,
LOC124904808, LOC124904882, LOC124904890, LOC124904917, LOC124904963, LOC124905013, LOC124905119, LOC124905134, LOC124905170, LOC124905258, LOC124905716, LOC124906209, LOC124906377, LOC124906379, LOC124906685, LOC124906712, LOC124906892, LOC124907725, LOC124907880, LOC124907890, LOC124909376, LOC127814295, LOC196469, LOC283683, LOC284788,
LOC317727, LOC347097, LOC375196, LOC388282, LOC389199, LOC389602, LOC390251, LOC392787, LOC400622, LOC401703, LOC403312, LOC442497, LOC645967, LOC646012, LOC646548, LOC646804, LOC729732, LOC730098, LOC730668, LOC93429, LOH12CR2, LONP1, LONP2, LONRF1, LONRF3,
LOX, LOXHD1, LOXL1, LOXL1-AS1, LOXL2, LOXL2-AS1, LOXL3, LOXL4, LPAR1, LPAR2, LPAR5, LPAR6, LPCAT1, LPCAT2, LPCAT3, LPCAT4, LPGAT1, LPGAT1-AS1, LPIN1, LPIN2, LPIN3, LPP, LPP-AS2, LPXN, LRAT,
LRATD1, LRATD2, LRBA, LRCH1, LRCH3, LRCH4, LRFN2, LRFN3, LRFN4, LRFN5, LRG1, LRGUK, LRIF1, LRIG1, LRIG2, LRIG2-DT, LRIG3, LRIG3-DT, LRMDA, LRP1, LRP10, LRP11, LRP11-AS1, LRP12, LRP1B,
LRP2, LRP2BP, LRP3, LRP4, LRP4-AS1, LRP5, LRP5L, LRP6, LRP8, LRPAP1, LRPPRC, LRR1, LRRC1, LRRC10B, LRRC14, LRRC17, LRRC18, LRRC2, LRRC20, LRRC23, LRRC24, LRRC26, LRRC27, LRRC28, LRRC3,
LRRC3-DT, LRRC31, LRRC32, LRRC34, LRRC36, LRRC37A11P, LRRC37A17P, LRRC37A3, LRRC37A5P, LRRC37A6P, LRRC37A7P, LRRC37B, LRRC3B, LRRC4, LRRC40, LRRC41, LRRC42, LRRC43, LRRC45, LRRC46, LRRC47, LRRC49, LRRC4B, LRRC4C, LRRC51,
LRRC52-AS1, LRRC56, LRRC57, LRRC58, LRRC59, LRRC61, LRRC63, LRRC7, LRRC70, LRRC71, LRRC72, LRRC74B, LRRC75A, LRRC75B, LRRC78P, LRRC8A, LRRC8B, LRRC8C, LRRC8C-DT, LRRC8D, LRRC8E, LRRC9, LRRCC1, LRRD1, LRRFIP1,
LRRFIP2, LRRIQ1, LRRIQ3, LRRK1, LRRK2, LRRN1, LRRN2, LRRN4CL, LRRTM4-AS1, LRSAM1, LRWD1, LSAMP, LSG1, LSINCT5, LSM1, LSM10, LSM11, LSM12, LSM14A, LSM14B, LSM2, LSM3, LSM4, LSM5, LSM6,
LSM7, LSM8, LSMEM1, LSP1, LSR, LSS, LST1, LTA, LTA4H, LTAP1, LTB, LTB4R, LTB4R2, LTBP1, LTBP2, LTBP3, LTBP4, LTBR, LTC4S, LTF, LTK, LTN1, LTO1, LTV1, LUADT1,
LUC7L, LUC7L2, LUC7L3, LUCAT1, LUM, LURAP1, LURAP1L, LUZP1, LUZP2, LVRN, LXN, LY6D, LY6E, LY6G5C, LY6H, LY6K, LY6S-AS1, LY75, LY75-CD302, LY86, LY86-AS1, LY9, LY96, LYAR, LYL1,
LYLDT1, LYN, LYNX1, LYPD2, LYPD3, LYPD4, LYPD5, LYPD6, LYPD6B, LYPLA1, LYPLA2, LYPLAL1, LYPLAL1-DT, LYRM1, LYRM2, LYRM4, LYRM7, LYRM9, LYSET, LYSMD1, LYSMD2, LYSMD3, LYSMD4, LYST, LYVE1,
LYZ, LZIC, LZTFL1, LZTR1, LZTS1, LZTS1-AS1, LZTS2, LZTS3, M1AP, M6PR, MAB21L3, MACC1, MACF1, MACIR, MACO1, MACROD1, MACROD2, MACROH2A1, MAD1L1, MAD2L1, MAD2L1BP, MAD2L2, MADCAM1, MADD, MAEA,
MAEL, MAF, MAF1, MAFA, MAFB, MAFF, MAFG, MAFG-AS1, MAFK, MAFTRR, MAG, MAGEA12, MAGEB1, MAGEB2, MAGEC1, MAGEC2, MAGEC3, MAGED1, MAGED2, MAGEF1, MAGEH1, MAGI1, MAGI1-IT1, MAGI2, MAGI2-AS3,
MAGI3, MAGIX, MAGOH, MAGOH-DT, MAGOHB, MAGT1, MAHAC, MAIP1, MAJIN, MAK, MAK16, MAL, MAL2, MALAT1, MALL, MALSU1, MALT1, MALT1-AS1, MAMDC2-AS1, MAMDC4, MAML1, MAML2, MAML3, MAMLD1, MAMSTR,
MAN1A1, MAN1A2, MAN1B1, MAN1B1-DT, MAN1C1, MAN2A1, MAN2A2, MAN2B1, MAN2B2, MAN2C1, MANBA, MANBAL, MANCR, MANEA, MANEA-DT, MANEAL, MANF, MANSC1, MAOA, MAP1A, MAP1B, MAP1LC3A, MAP1LC3B, MAP1S, MAP2,
MAP2K1, MAP2K2, MAP2K3, MAP2K4, MAP2K4P1, MAP2K5, MAP2K5-DT, MAP2K6, MAP2K7, MAP3K1, MAP3K10, MAP3K11, MAP3K12, MAP3K13, MAP3K14, MAP3K15, MAP3K19, MAP3K2, MAP3K2-DT, MAP3K20, MAP3K21, MAP3K3, MAP3K4, MAP3K4-AS1, MAP3K5,
MAP3K6, MAP3K7, MAP3K7CL, MAP3K8, MAP3K9, MAP3K9-DT, MAP4, MAP4K1, MAP4K1-AS1, MAP4K2, MAP4K3, MAP4K3-DT, MAP4K4, MAP4K5, MAP6, MAP6D1, MAP7, MAP7-AS1, MAP7D1, MAP7D2, MAP7D3, MAP9, MAPDA, MAPK1, MAPK10,
MAPK11, MAPK12, MAPK13, MAPK14, MAPK15, MAPK1IP1L, MAPK3, MAPK4, MAPK6, MAPK6-DT, MAPK7, MAPK8, MAPK8IP2, MAPK8IP3, MAPK8IP3-AS1, MAPK9, MAPK9-DT, MAPKAP1, MAPKAPK2, MAPKAPK3, MAPKAPK5, MAPKAPK5-AS1, MAPKBP1, MAPRE1, MAPRE2,
MAPRE3, MAPT, MARCHF10, MARCHF10-AS1, MARCHF10-DT, MARCHF2, MARCHF3, MARCHF4, MARCHF5, MARCHF6, MARCHF6-DT, MARCHF7, MARCHF8, MARCHF9, MARCKS, MARCKSL1, MARCOL, MARF1, MARK1, MARK2, MARK2P12, MARK2P5, MARK3, MARK4, MARS1,
MARS2, MARVELD1, MARVELD2, MARVELD3, MAS1L, MASCRNA, MASP1, MASP2, MAST1, MAST2, MAST3, MAST4, MASTL, MAT2A, MAT2B, MATCAP1, MATCAP2, MATK, MATN1, MATN1-AS1, MATN2, MATN3, MATN4, MATR3, MAU2,
MAVS, MAX, MAX-AS1, MAZ, MB21D2, MBD1, MBD2, MBD3, MBD3L1, MBD4, MBD5, MBD6, MBIP, MBL1P, MBLAC1, MBLAC2, MBNL1, MBNL1-AS1, MBNL2, MBNL3, MBOAT1, MBOAT2, MBOAT7, MBP, MBTD1,
MBTPS1, MBTPS2, MC1R, MC5R, MCAM, MCAT, MCC, MCCC1, MCCC2, MCEE, MCEMP1, MCF2L, MCF2L2, MCFD2, MCIDAS, MCL1, MCM10, MCM2, MCM3, MCM3AP, MCM3AP-AS1, MCM4, MCM5, MCM6, MCM7,
MCM8, MCM8-AS1, MCM9, MCMBP, MCMDC2, MCOLN1, MCOLN2, MCOLN3, MCPH1, MCPH1-DT, MCRIP1, MCRIP2, MCRS1, MCTP1, MCTP2, MCTS1, MCTS2, MCU, MCUB, MCUR1, MDC1, MDFI, MDFIC, MDGA1, MDGA2,
MDH1, MDH1B, MDH2, MDK, MDM2, MDM4, MDN1, MDP1, MDS2, ME1, ME2, ME3, MEA1, MEAF6, MEAK7, MECOM, MECP2, MECR, MED1, MED10, MED11, MED12, MED12L, MED13, MED13L,
MED14, MED15, MED15P9, MED16, MED17, MED18, MED19, MED20, MED21, MED22, MED23, MED24, MED25, MED26, MED27, MED28, MED28-DT, MED29, MED30, MED31, MED4, MED6, MED7, MED8, MED9,
MEDAG, MEF2A, MEF2C, MEF2C-AS1, MEF2C-AS2, MEF2D, MEG3, MEGF10, MEGF11, MEGF6, MEGF8, MEGF9, MEI1, MEIG1, MEIOB, MEIOC, MEIS1, MEIS2, MEIS3, MEIS3P2, MELK, MELTF, MELTF-AS1, MEMO1, MEMO1P4,
MEN1, MEOX2, MEPCE, MERTK, MESD, MESP1, MESP2, MEST, MESTIT1, MET, METAP1, METAP1D, METAP2, Metazoa_SRP, METRN, METRNL, METTL1, METTL13, METTL14, METTL14-DT, METTL15, METTL16, METTL17, METTL18, METTL21A,
METTL21EP, METTL22, METTL23, METTL24, METTL25, METTL25B, METTL26, METTL27, METTL2A, METTL2B, METTL3, METTL4, METTL5, METTL6, METTL8, METTL9, MEX3A, MEX3B, MEX3C, MEX3D, MFAP1, MFAP2, MFAP3, MFAP4, MFAP5,
MFF, MFF-DT, MFGE8, MFHAS1, MFN1, MFN2, MFNG, MFRP, MFSD1, MFSD11, MFSD12, MFSD2A, MFSD2B, MFSD6, MFSD6L, MFSD8, MGA, MGAT1, MGAT2, MGAT3, MGAT4A, MGAT4B, MGAT5, MGAT5B, MGC16275,
MGC27382, MGLL, MGME1, MGMT, MGP, MGRN1, MGST1, MGST2, MGST3, MHENCR, MIA, MIA2, MIA2-AS1, MIA3, MIAT, MIATNB, MIB1, MIB2, MICA, MICAL1, MICAL2, MICAL3, MICALL1, MICALL2, MICB,
MICOS10, MICOS10-DT, MICOS13, MICU1, MICU2, MICU3, MID1, MID1IP1, MID2, MIDEAS, MIDEAS-AS1, MIDN, MIEF1, MIEF2, MIEN1, MIER1, MIER2, MIER3, MIF, MIF4GD, MIF4GD-DT, MIGA1, MIGA2, MIIP, MILIP,
MILR1, MIMS1, MIMS2, MIMT1, MINAR1, MINCR, MINDY1, MINDY2, MINDY2-DT, MINDY3, MINDY4, MINK1, MINPP1, MIOS, MIOX, MIP, MIPEP, MIPEPP3, MIPOL1, MIR1-1, MIR1-1HG, MIR100HG, MIR1202, MIR1205, MIR1207,
MIR1208, MIR1224, MIR1225, MIR124-1HG, MIR124-2HG, MIR124-3, MIR1244-2, MIR1245B, MIR1258, MIR126, MIR1260B, MIR1273H, MIR1284, MIR1289-1, MIR1297, MIR1302-3, MIR1302-6, MIR130AHG, MIR132, MIR141, MIR142HG, MIR145, MIR148A, MIR150, MIR152,
MIR153-1, MIR1538, MIR155HG, MIR17HG, MIR181A2HG, MIR181C, MIR181D, MIR182, MIR184, MIR185, MIR186, MIR190B, MIR191, MIR1915, MIR1915HG, MIR193A, MIR193B, MIR193BHG, MIR194-2HG, MIR199A1, MIR199A2, MIR199B, MIR200C, MIR200CHG, MIR202HG,
MIR203A, MIR203B, MIR205HG, MIR210, MIR210HG, MIR2113HG, MIR212, MIR219A1, MIR219A2HG, MIR219B, MIR223HG, MIR2276, MIR22HG, MIR23A, MIR23B, MIR27A, MIR27B, MIR298, MIR301B, MIR3124, MIR3127, MIR3132, MIR3135A, MIR3140, MIR3141,
MIR3142HG, MIR3143, MIR3150BHG, MIR3152, MIR3153, MIR3154, MIR3155A, MIR3165, MIR3166, MIR3173, MIR3176, MIR3178, MIR3180-4, MIR3180-5, MIR3181, MIR3186, MIR3187, MIR3188, MIR3189, MIR3190, MIR3193, MIR3195, MIR3196, MIR3197, MIR3199-1,
MIR31HG, MIR3202-2, MIR320A, MIR320C1, MIR324, MIR339, MIR345, MIR34AHG, MIR34B, MIR34C, MIR3613, MIR3616, MIR3621, MIR3622B, MIR3646, MIR3659HG, MIR365A, MIR3661, MIR3663, MIR3665, MIR3667HG, MIR3675, MIR3678, MIR3680-1, MIR3681HG,
MIR3686, MIR3688-1, MIR375, MIR378A, MIR378D2HG, MIR378F, MIR378J, MIR380, MIR3912, MIR3913-1, MIR3913-2, MIR3918, MIR3925, MIR3928, MIR3934, MIR3936HG, MIR3939, MIR3945HG, MIR3976HG, MIR425, MIR4252, MIR4258, MIR4259, MIR4262, MIR4280,
MIR4281, MIR4289, MIR4290HG, MIR4300HG, MIR4309, MIR4317, MIR4422HG, MIR4425, MIR4428, MIR4432HG, MIR4434, MIR4435-2HG, MIR4437, MIR4441, MIR4449, MIR4453HG, MIR4458HG, MIR4466, MIR4470, MIR4477B, MIR4478, MIR4479, MIR4482, MIR4483, MIR4484,
MIR4487, MIR4488, MIR4492, MIR4497, MIR449C, MIR4500HG, MIR4505, MIR4508, MIR4512, MIR4513, MIR4515, MIR4519, MIR4520-2, MIR4521, MIR4522, MIR4525, MIR4526, MIR4530, MIR4536-1, MIR4537, MIR4633, MIR4634, MIR4638, MIR4645, MIR4650-1,
MIR4650-2, MIR4654, MIR4655, MIR4659B, MIR4664, MIR4665, MIR4669, MIR4672, MIR4674, MIR4679-1, MIR4692, MIR4697HG, MIR4706, MIR4708, MIR4710, MIR4726, MIR4727, MIR4729, MIR4733, MIR4733HG, MIR4734, MIR4736, MIR4744, MIR4748, MIR4749,
MIR4754, MIR4757, MIR4766, MIR4767, MIR4777, MIR4783, MIR4787, MIR4790, MIR4795, MIR4799, MIR4802, MIR4999, MIR5003, MIR5087, MIR5088, MIR5089, MIR5091, MIR5093, MIR5188, MIR5189, MIR5191, MIR5194, MIR5195, MIR5197, MIR548AL,
MIR548AP, MIR548AQ, MIR548AU, MIR548AW, MIR548H2, MIR548H4, MIR548P, MIR548X2, MIR548XHG, MIR550B1, MIR553, MIR5588, MIR5589, MIR5684, MIR5691, MIR5695, MIR5696, MIR5698, MIR5699, MIR570, MIR5700, MIR5707, MIR5708, MIR574, MIR5787,
MIR584, MIR595, MIR596, MIR6068, MIR6077, MIR6080, MIR6089, MIR6090, MIR6124, MIR6126, MIR6134, MIR615, MIR616, MIR618, MIR625, MIR638, MIR645, MIR647, MIR6508, MIR6515, MIR6720, MIR6737, MIR6747, MIR676, MIR6761
